PMC10247733-41408 2023 863 MOESM2 ESM.pdf-484-SOX5 SOX5
Homo sapiens, Enrichr library Rummagene transcription factors

Study: PMC10247733
Set type: gene sets mined from supplementary tables of open-access papers
Resource: https://rummagene.com/

Genes (36):
- SOX6 (SRY-box transcription factor 6)
- SOX7 (SRY-box transcription factor 7)
- SOX8 (SRY-box transcription factor 8)
- SOX9 (SRY-box transcription factor 9)
- SP1 (Sp1 transcription factor)
- SP100 (SP100 nuclear body protein)
- SP110 (SP110 nuclear body protein)
- SP140 (SP140 nuclear body protein)
- SP140L (SP140 like nuclear body protein)
- SP2 (Sp2 transcription factor)
- SP3 (Sp3 transcription factor)
- SP4 (Sp4 transcription factor)
- SP5 (Sp5 transcription factor)
- SP6 (Sp6 transcription factor)
- SP7 (Sp7 transcription factor)
- SP8 (Sp8 transcription factor)
- SP9 (Sp9 transcription factor)
- SPA17 (sperm autoantigenic protein 17)
- SPACA1 (sperm acrosome associated 1)
- SPACA3 (sperm acrosome associated 3)
- SPACA4 (sperm acrosome associated 4)
- SPACA5 (sperm acrosome associated 5)
- SPACA5B (sperm acrosome associated 5B)
- SPACA7 (sperm acrosome associated 7)
- SPAG1 (sperm associated antigen 1)
- SPAG11A (sperm associated antigen 11A)
- SPAG11B (sperm associated antigen 11B)
- SPAG16 (sperm associated antigen 16)
- SPAG17 (sperm associated antigen 17)
- SPAG4 (sperm associated antigen 4)
- SPAG5 (sperm associated antigen 5)
- SPAG6 (sperm associated antigen 6)
- SPAG7 (sperm associated antigen 7)
- SPAG8 (sperm associated antigen 8)
- SPAG9 (sperm associated antigen 9)
- SPAM1 (sperm adhesion molecule 1)
